Organism: Danio rerio
Source: Gene Ontology annotations
Aspect: cellular component
Evidence codes: IEA electronic annotation

Genes annotated directly (2):
- eef1da: part of, IEA
- eef1db: part of, IEA

GO term: eukaryotic translation elongation factor 1 complex
A multisubunit nucleotide exchange complex that binds GTP and aminoacyl-tRNAs, and catalyzes their codon-dependent placement at the A-site of the ribosome. In humans, the complex is composed of four subunits, alpha, beta, delta and gamma.
Identifier: GO:0005853
Parent terms: is a protein-containing complex; part of cytoplasm
